# abnormal ischiofemoral ligament morphology

Organism: Mus musculus
Source: Mouse Genome Informatics, Mammalian Phenotype annotations of single-gene genotypes

any structural anomaly of the triangular band of strong fibers on the posterior side of the hip joint; its fibers span from the ischium at a point below and behind the acetabulum to blend with the circular fibers at the posterior end of the joint capsule and attach at the intertrochanteric line of the femur

Genes whose perturbation gives this phenotype (1):
- Hoxc10 (homeobox C10): Hoxc10<tm1Emca>/Hoxc10<tm1Emca> PMID:19623272

Identifier: MP:0030774
Synonyms: abnormal ischiocapsular band morphology; abnormal ischiocapsular ligament morphology; abnormal ligament of Bertin morphology
Parent terms: is a abnormal ligament morphology; is a abnormal hip joint morphology
